Organism: Homo sapiens
Source: ChEA3 tissue library, osteoblast
Content: genes co-expressed with the factor in samples of this tissue

Co-expressed genes (300):
RP11-403I13.4, SLC35F5, KCND2, RP11-470B22.1, H2BC4, B3GAT1, SENP5, SSXP10, H2BC21, H2AC6, AC004945.1, HSPE1P13, CHCHD4P5, RP1-34B20.21, MTRNR2L13, MTRNR2L12, UVRAG, SNRPGP18, ANKRD44, MTRNR2L1, OR7E2P, AC004076.9, ANKRD36C, VMP1, KLHL24,
MAPK9, MTRNR2L10, SMG1P4, TRAPPC2P2, NFU1P2, FBXL13, RPS3AP42, AP000857.2, OR3D1P, RPS26P5, AC083875.2, H2AC21, AL358113.1, RP11-277I20.2, H2AC15, H4C4, CTD-2008O4.1, TAS2R30, RP11-3K24.3, SLC30A7, SLC25A47P1, H2AC4, HSBP1P1, AC093084.1, EIF4E2P1,
BIRC6, PPP1R17, RIMBP3C, RP11-21M7.2, RP11-673D15.7, KCNJ13, AC005086.3, RAB37, GPR18, FAM185A, RP4-777G9.1, ZNF490, AP000769.1, DSEL, ELOBP4, SMG1P3, MTRNR2L8, RP11-420B22.2, TMEM14EP, HLA-Z, H1-5, HNRNPA1P68, AC000367.1, RP11-410C4.2, RP11-393I2.2,
H2BC13, PLCG2, RALGAPA1P1, RP1-27C22.1, RP11-829H16.5, SMG1P1, SLCO4C1, DISC1, H4C16, RP11-430H12.2, GPR22, STON2, H2AC7, ILF2P1, VPS13C, FAM133CP, H4C5, SPATA31G1, RP11-19G24.2, H4C8, ANAPC10P1, ZNF442, KIAA0825, H2BC3, RP11-795J1.2,
KCNRG, NEK10, RP11-567O18.1, RSU1P3, TENM4, RP11-201O14.1, CTB-159G17.4, BMS1P22, OSBPL10, H2BC10, ACOX1, RP11-176H8.1, PTP4A1P3, TAS2R9, STK17B, AC007790.4, RP11-43D4.2, RP11-81B10.2, CATSPERT, HSPD1P11, HLA-DPB2, H1-4, RP11-272L13.4, TBL1XR1, RPS16P5,
H4C6, ATP8A2P2, RP11-144O23.22, CTB-20D2.1, CBX5P1, OR7E13P, RP11-475D10.5, RP11-5N19.3, RP11-170N16.2, OR12D3, H2AC17, ZNF460, DUTP7, MARK2P8, ZBED6, RP11-180I4.1, RP11-231N9.1, LPIN1, RP1-102G20.4, EVI2A, TMEM135, KATNBL1P2, H2AC13, PNPT1P1, RPL17P49,
GPATCH2, PRR13P1, H2BC15, RP11-288K12.1, TTC34, AC002429.5, UHRF2P1, RP11-613M10.8, RP11-320P11.1, ATP6V1A, HAPSTR1, H4C2, ANGPTL3, SLC39A9, TNPO1P1, CSPG4P10, BRWD1, FMO3, TIGD1, RP11-124L9.1, DDX3P2, FNIP1, BLID, H2AC14, OMG,
RP11-512N21.1, H4C3, RPL36AP48, RP11-484L7.1, ZNF805, OSBPL8, RP11-666A8.11, AC016549.1, GNG10P1, H2AC12, CFL1P3, APOBEC4, AC121251.1, RP11-768G7.1, PPEF2, H2AC20, GAN, RTL1, GDAP2, CSPG4P11, RP11-532F6.2, SHOC1, ANKRD30BL, THAP12P7, RP5-916O11.3,
RP11-453N18.1, SNX2P2, TVP23CP1, RP11-603K19.1, CTC-527H23.1, POFUT3, HERC1, PHB1P2, GPR137C, RPL21P23, RPL9P16, APLF, LHFPL5, ELOA3P, RP11-454F8.2, AMFR, AC069063.2, AC007327.6, KRT18P12, MRPL37P1, RP11-673D15.8, ACSM5, ZNF557, RIMBP3, RP13-461N9.2,
VNN3P, RP5-979D14.1, VPS50, DIP2C-AS1, AC092881.1, CTA-298G8.2, GRAMD4P7, SLC4A7, BMS1P7, RPSAP57, CEP295NL, MKRN5P, POU5F2, AC096921.2, NIP7P3, LRIG2, PLLP, LONRF2P1, SLC1A6, AP004290.1, SUMO2P14, ATM, TAS2R46, RP11-8L18.3, FAM76A,
PFKFB2, YBX1P3, MTCYBP32, TCP11L2, ZNF772, ZNF221, TRPM7, LARP4P, RP11-307N16.6, RP11-226E21.4, GCSAML, NBAS, MTRNR2L6, SNAI3, DYNC2H1, AC013286.1, PCDHGB8P, BTBD18, CHD9, RP11-317B17.4, ANKRD36, RP11-211A18.1, ZNF121, RP11-613H2.1, DNAJC19P8,
EML2, H3C10, TRAJ5, SLC25A51, UBE2FP2, ZSCAN31, ZNF717, DDX18P5, RP11-353N4.5, ENPP7P12, PCDHGB9P, RP4-728D4.3, HNRNPA1P29, TRIM17, RP11-272L13.2, IL7, DSE, PTEN, AC074375.1, CCT4P2, RP11-95J11.1, SEPTIN7P6, TMEM33, ZNF836, ABCA1

Transcription factor: DMRTA1 (DMRT like family A1)
